# VSX2 (visual system homeobox 2)

Organism: Homo sapiens
Source: ChEA3 tissue library, other lower GI
Content: genes co-expressed with the factor in samples of this tissue

Co-expressed genes (300):
DEFA9P, FAM90A18, FAM90A19, RP11-463M16.5, CTB-14A14.2, RP11-815I9.3, RCBTB2P1, DEFA1B, RP11-160C18.4, RP11-20B24.3, RP11-632K21.6, TRBV6-3, RP11-485B17.5, ATP5PBP6, RP11-70K10.2, RP11-220H4.2, RP11-1O2.2, RP11-368M16.5, OR51A7, MTND2P6, OR10AH1P, RPL5P19, CBX3P8, IGKV1D-12, RP11-790J24.2,
RP11-106M3.5, RP11-476M19.1, RP11-96J19.4, BNIP3P7, DNM1P33, RP11-12D5.6, RPS20P25, AC063976.2, WI2-2118C23.2, SERPINA9, MEMO1P3, RP4-680D5.4, TSEN2P1, RP11-748H22.2, RP11-25P11.2, LYZL6, AE000658.25, SFPQP1, MRPS36P2, KRTAP4-11, ATP5MGP4, AC005237.2, RP11-252C24.2, AC108039.3, RP11-550C4.4,
TMEM97P1, ASNSP6, RP4-673D20.4, OR4S1, CH17-60O17.1, RP5-1033H2.1, RP11-82H13.2, RP11-174C7.3, KB-1410C5.1, OR7E8P, MBD3L5, RP1-52D1.1, NDUFB10P2, OR5H15, RP1-6P5.2, IGHV3-32, FRG2DP, GJA10, OR8I1P, PRR20C, OR6C72P, RP11-175I6.1, ARL5AP4, NAMPTP2, MTND4P33,
AC112220.2, AL133247.3, RP11-56P9.10, HSPE1P12, TRAV40, LINC00265-3P, CNN2P2, SLC9B1P3, OR2M2, CTD-2576D5.2, CABYRP1, ADIPOR1P2, MARK2P14, RP11-368M16.10, RP11-265D19.7, C11orf98P1, MTND4P3, RP11-321E2.5, CLIC4P2, CNN2P12, DUX4L31, GS1-388B5.5, IL6RP1, LLPHP1, MTCO3P4,
MTND6P20, NF1P4, OR11J2P, OR52E3P, OR5T1, OR8J2, PRR20A, PRR20B, PRR20D, PRR20E, RP11-483E23.3, SLC20A1P1, XXYAC-YR12DB5.1, RFPL4AP1, EIF4A3P1, MAGEA7P, MPTX1, OR5AN1, RP11-331H2.3, RP11-758M4.3, CHIAP1, RP11-697G4.4, RP11-535I24.2, RP11-325K19.2, RP11-632K21.7,
OR4A13P, ARAFP1, OR4A18P, RP11-285M22.2, OR52A4P, HLA-DRB9, LL22NC03-30E12.11, ABC7-481722F1.1, DEFA4, GET1P1, MTCO3P30, RP11-68I18.2, RP11-536C10.13, C1DP3, RP11-108N13.1, RP11-413E1.2, UTF1, OR7E18P, RP11-281P11.1, RPS8P6, RP11-715I4.1, RP11-124G5.1, CTC-457E21.5, IL17REL, NPM1P28,
RP11-646J21.7, AC092570.4, CKS1BP5, CDY10P, FKBP1AP3, RP1-225L15.1, RP11-279O22.1, MARK3P3, DYNLL1P1, PRPS1L1, VDAC1P9, RP11-1112G13.3, HCRT, RP11-355B11.1, RPL12P34, YY1P2, OR11G1P, TMEM183AP1, TRAV7, CTC-451A6.5, TRIM60P15, AC114783.1, IFNWP18, NENFP2, GHRHR,
RP11-297B17.2, LTB, CD79A, RP11-104D21.1, RBMY1J, SERPINB8P1, RP11-757O6.4, CTA-150C2.20, PABPC1P12, RP11-81M19.1, RP11-776K3.1, KRT90P, CARS1P1, RP11-497J7.4, UBTFL1, RP11-498M14.1, LORICRIN, UBTFL10, RP11-313I2.5, ZNHIT1P1, CTD-2183H9.7, RP11-114H7.2, TRAJ58, MTND5P7, RP11-126O22.5,
RP11-149F8.3, RP11-864G5.8, BSPH1, AC139085.2, RPS27P27, UBE2V1P9, AC108059.2, OR4H12P, KRT18P46, OR5M5P, RP11-272J7.6, RP11-410C4.1, RP11-91I11.1, AC083760.1, KRTAP16-1, TTC24, SDR42E1P1, IGLVI-63, MS4A1, MED15P7, FAM166AP7, RP11-545G3.2, CTD-2351A8.1, RP3-474G15.1, SEPHS1P7,
CTD-2396E7.7, MTND2P20, RP4-552O12.1, CTD-2151A2.3, IQCF4P, TRBV21-1, VN1R33P, TPRKBP1, GARS1P1, OR10V1, RPL17P2, VN1R32P, TRIM51DP, RP11-440L16.1, AC009477.7, AC009500.2, AC018880.1, ARAFP3, BCAS2P3, BOLA3P2, C1QL1P1, CBX1P5, CTB-10G5.1, CTD-3187F8.12, FTLP18,
KRTAP13-5P, KRTAP20-1, LELP1, MAGEB6B, MORF4L1P6, MTND5P41, NMS, NTF6B, OR10AF1P, OR12D1, OR1M4P, OR4A16, OR4A45P, OR4K12P, OR4K3, OR4K4P, OR5M1, OR6C7P, OR7C2, PCNPP2, PGBD4P4, PSMB7P1, RP1-52J10.9, RP11-1109M24.15, RP11-113D6.3,
RP11-162D9.1, RP11-204E4.4, RP11-286H14.2, RP11-323C15.1, RP11-38O14.6, RP11-419N10.6, RP11-463J7.3, RP11-496I2.4, RP11-521P1.1, RP11-56P9.4, RP11-712C7.2, RP11-81B23.1, RP11-93B21.1, RP13-177J6.4, RP4-657M3.2, RP4-800O15.3, RP5-1014O16.1, RPS27P5, TBC1D3P7, TP53TG3HP, UBE2V1P12, VN1R69P, VN1R70P, VN1R79P, TRIM77
